# 14-3-3 protein, conserved site

Organism: Homo sapiens
Source: Harmonizome dataset InterPro Predicted Protein Domain Annotations
Set type: protein domain
Association: protein-protein domain associations by sequence similarity to domain signatures
Measurement: association by computational motif search

Genes (7):
YWHAG YWHAZ YWHAH YWHAQ SFN YWHAB YWHAE

Link: https://www.ebi.ac.uk/interpro/entry/IPR023409
